Relations of Homo sapiens APOBEC2 in curated interaction databases, through Pathway Commons

APOBEC2 interacts with APOBEC1 (BioGRID/HPRD) [PMID 11698249].